Organism: Homo sapiens
Source: Harmonizome dataset GWASdb SNP-Disease Associations
Set type: disease
Association: gene-disease associations by manual GWAS curation
Measurement: genetic association by data aggregation from genome-wide association and other genetic association studies

Genes (14):
- DCC (DCC netrin 1 receptor)
- CNTN4 (contactin 4)
- KIAA0825 (KIAA0825)
- PSD3 (pleckstrin and Sec7 domain containing 3)
- ATP10B (ATPase phospholipid transporting 10B (putative))
- KIRREL3 (kirre like nephrin family adhesion molecule 3)
- HERC6 (HECT and RLD domain containing E3 ubiquitin protein ligase family member 6)
- PGAP1 (post-GPI attachment to proteins inositol deacylase 1)
- C2orf66 (chromosome 2 open reading frame 66)
- MAB21L4 (mab-21 like 4)
- ERC1 (ELKS/RAB6-interacting/CAST family member 1)
- GRID1 (glutamate ionotropic receptor delta type subunit 1)
- TGFBR1 (transforming growth factor beta receptor 1)
- DSCAML1 (DS cell adhesion molecule like 1)

Set: gallbladder cancer
A biliary tract cancer that is located_in the gallbladder. (Human Disease Ontology, DOID_3121)
Link: http://jjwanglab.org/gwasdb/gwasdb2/gwasdb2/go_trait/DOID:3121
